Gene list: CDC28
Species: Saccharomyces cerevisiae
Database: YeastEnrichr library PPI Hubs BioGRID 2018
Set type: interaction partners of the named gene

Genes (581):
ABP1, ACE2, ACF4, ACM1, ACS2, ADY3, ALY2, APC1, APC2, APC5, APC9, ARG1, ASE1, ASF1, ASH1, ATG20, ATG41, ATS1, AXL2, BBP1, BCK1, BCK2, BDF2, BEM1, BEM3,
BFR1, BIK1, BNA2, BNA3, BNI1, BOI2, BOP3, BSP1, BUB1, BUD3, BUD4, BUD6, CAF120, CAK1, CAM1, CBK1, CCH1, CCT7, CCW22, CDA1, CDC11, CDC13, CDC14, CDC16, CDC19,
CDC20, CDC23, CDC27, CDC3, CDC33, CDC37, CDC5, CDC55, CDC6, CDC7, CDC73, CDH1, CDS1, CFT1, CHS2, CIN8, CIP1, CKS1, CLA4, CLB1, CLB2, CLB3, CLB4, CLB5, CLB6,
CLN1, CLN2, CLN3, CLU1, CNE1, CNM67, CNN1, CPR1, CRF1, CRN1, CSA1, CSR2, CST9, CUP2, CYC2, CYS4, DAL7, DAL81, DBF2, DBF20, DBF4, DDC1, DED1, DEF1, DIG1,
DIM1, DLD1, DNA2, DNF2, DPB2, DRS1, DUS3, EAF6, EBP2, ECM3, ECM38, ECO1, EFB1, EFT1, EFT2, ELM1, ERC1, EXO84, FAB1, FAR1, FAR10, FBA1, FCP1, FET4, FIN1,
FIR1, FKH1, FKH2, FLC1, FMT1, FPK1, FPR3, FPR4, FPS1, FRT2, FUN12, FUN30, FUS1, GAC1, GAR1, GCN4, GIC2, GIN4, GIP4, GPH1, GPM1, GRR1, GSY1, GSY2, GUS1,
GYP1, GYP5, HAL5, HCM1, HFA1, HHF1, HHF2, HHO1, HHT1, HHT2, HIST1H1A, HIST1H1B, HMS1, HOF1, HOS4, HSP104, HSP26, HSP60, HSP82, HST3, HTA2, IDH2, IFH1, IMD2, IMO32,
IMPACT, INN1, INO2, IPA1, IPL1, IRC8, IST2, JSN1, KAP122, KAR1, KAR2, KAR3, KAR9, KCH1, KDX1, KEL1, KEL2, KHA1, KIN2, KIN28, KIP1, KIP2, KIP3, KKQ8, KRE6,
KRS1, KSP1, LCB4, LEO1, LEU1, LRE1, LRS4, LTE1, LYS12, LYS5, MAD3, MBF1, MBP1, MCM3, MET10, MET17, MFT1, MIH1, MLP1, MLP2, MMR1, MMS4, MOB1, MON1, MPC54,
MPS2, MPT5, MRC1, MRE11, MRN1, MSA1, MSA2, MSB1, MSB2, MSC3, MSC6, MSH1, MSH6, MTD1, MYO2, MYO3, NAB2, NAM7, NBA1, NBP1, NCL1, NDD1, NET1, NHP2, NIP1,
NOG1, NOP1, NRM1, NSR1, NTE1, NTH1, NUD1, NUP60, NUR1, OLA1, ORC1, ORC2, ORC6, PAB1, PAF1, PAH1, PAL1, PAL2, PCK1, PCL6, PCL7, PDC1, PDP3, PDS1, PFK1,
PFK2, PFK26, PGK1, PHD1, PHO2, PHO4, PIN2, PKC1, PKH2, PLM2, PMA1, POG1, POL1, POM152, PRE1, PRR1, PSA1, PTK2, PTP1, PTP2, PTP3, PUB1, PXL1, RAD17, RAD53,
RAD9, RAV1, RBP95, RBS1, REA1, RED1, RGA1, RGA2, RIE1, RIM1, RIM15, RIM20, RLF2, RLP24, RNH70, RPA34, RPC19, RPC37, RPG1, RPL10, RPL11B, RPL12B, RPL13A, RPL14B, RPL15A,
RPL16A, RPL16B, RPL17B, RPL18B, RPL19B, RPL1B, RPL20B, RPL21B, RPL22A, RPL23B, RPL24B, RPL25, RPL26B, RPL27B, RPL28, RPL29, RPL2B, RPL3, RPL30, RPL31B, RPL32, RPL33B, RPL34A, RPL35B, RPL37A,
RPL37B, RPL38, RPL42B, RPL43B, RPL4A, RPL4B, RPL5, RPL6B, RPL7B, RPL8B, RPL9A, RPM2, RPN1, RPN10, RPN11, RPN3, RPO21, RPO26, RPP0, RPP2A, RPP2B, RPS0A, RPS11B, RPS12, RPS13,
RPS14B, RPS15, RPS16B, RPS17B, RPS18B, RPS19B, RPS1B, RPS2, RPS20, RPS23B, RPS24B, RPS25A, RPS27B, RPS3, RPS30B, RPS31, RPS4B, RPS5, RPS6B, RPS7B, RPS9B, RPT1, RPT2, RPT3, RPT4,
RPT5, RPT6, RRN5, RRN6, RRP6, RSF2, RSP5, RTF1, RTK1, RTS1, RTT106, RTT109, SAC6, SAC7, SAE2, SAK1, SAM1, SAP185, SAS10, SEC2, SEC3, SEN1, SFB3, SFG1, SFH1,
SFI1, SGF73, SGN1, SGS1, SHS1, SIC1, SIP3, SIR4, SIT1, SKA1, SKG3, SKG6, SLA1, SLD2, SLD3, SLG1, SLI15, SLK19, SLT2, SMC4, SNF7, SNU13, SPA2, SPC110, SPC2,
SPC29, SPC42, SPO11, SPR6, SRC1, SRL3, SRM1, SRP40, SRS2, SSA1, SSA2, SSB1, SSB2, SSC1, SSD1, SSK1, STB1, STE20, STM1, STN1, STU2, SUA7, SUC1, SWD1, SWE1,
SWI4, SWI5, SWI6, SWR1, TAF4, TCM62, TCP1, TDA1, TDA11, TDH2, TEF1, TEF2, TEF4, TFC7, TFG1, TGL4, TGL5, THP1, TIF1, TIF3, TIF4631, TIF4632, TIM11, TIM44, TOM6,
TOS2, TOS4, TOS8, TRA1, TRM13, TRM2, TRP3, TRX1, TRX2, TUB4, TUM1, TUS1, UBP10, UBP3, UBP9, UBX5, UFE1, UGP1, ULP1, ULP2, URA2, URA7, URB2, VAC17, VAC8,
VHS2, VIP1, VMA1, VMA2, VMR1, VNX1, VPS501, VPS54, WHI2, WHI3, WHI5, XBP1, XRS2, YBR138C, YCR087C-A, YDJ1, YDL129W, YDR034C-C, YDR042C, YDR222W, YDR239C, YEF3, YEN1, YER158C, YGL235W,
YGR035C, YHL050C, YHM2, YHP1, YIH1, YLR035C-A, YLR227W-B, YLR278C, YML083C, YML119W, YMR155W, YMR181C, YNG2, YNL058C, YNL194C, YNL284C-A, YOL036W, YOR062C, YOX1, YPL150W, YPQ1, YPT11, YRA1, YRF1-3, YRF1-6,
YTA7, YTH1, ZDS1, ZDS2, ZIP1, ZTA1
